# bone osteosarcoma

Organism: Danio rerio
Source: Alliance of Genome Resources disease annotations
Evidence codes: IEA electronic annotation

An osteosarcoma that is an usually aggressive malignant bone-forming mesenchymal neoplasm arising from the bone. It may arise de novo or from a pre-existing lesion of the bone. Pain and a palpable mass are the most frequent clinical sign and symptom. It may spread to other anatomic sites, particularly the lungs.

Associated genes (2):
- efemp2b (EGF-like fibulin extracellular matrix protein 2b): marker via orthology, IEA based on EFEMP2 (Hsa)
- efemp2a (EGF-like fibulin extracellular matrix protein 2a): marker via orthology, IEA based on EFEMP2 (Hsa)

Identifier: DOID:3376
Synonyms: osteosarcoma of bone; primary osteosarcoma of bone
Parent terms: is a osteosarcoma
